Organism: Homo sapiens
Source: Harmonizome dataset GeneRIF Biological Term Annotations
Set type: biological term
Association: gene-biological term associations from literature-supported statements describing functions of genes
Measurement: association by literature curation

Genes (18):
- ELAVL1 (ELAV like RNA binding protein 1)
- HGF (hepatocyte growth factor)
- ITGAL (integrin subunit alpha L)
- MAP2K3 (mitogen-activated protein kinase kinase 3)
- MAP2K4 (mitogen-activated protein kinase kinase 4)
- MAP2K6 (mitogen-activated protein kinase kinase 6)
- MAP2K7 (mitogen-activated protein kinase kinase 7)
- MAP3K7 (mitogen-activated protein kinase kinase kinase 7)
- MAPK14 (mitogen-activated protein kinase 14)
- MAPK8 (mitogen-activated protein kinase 8)
- MIR20A (microRNA 20a)
- RAC1 (Rac family small GTPase 1)
- RAC2 (Rac family small GTPase 2)
- REXO1 (RNA exonuclease 1 homolog)
- SRC (SRC proto-oncogene, non-receptor tyrosine kinase)
- TGFB1 (transforming growth factor beta 1)
- VAV1 (vav guanine nucleotide exchange factor 1)
- VEGFA (vascular endothelial growth factor A)

Gene set: mkk3
